Relations of Homo sapiens CHTF8 in curated interaction databases, through Pathway Commons

CHTF8 interacts with AP4M1 (IntAct/BioGRID) [PMID 21988832]; BCAR1 (BioGRID) [PMID 33001583]; CHTF18 (BioGRID/HPRD) [PMID 12766176, 12930902, 33961781]; DSCC1 (IntAct/BioGRID/HPRD) [PMID 12766176, 12930902, 26186194, 28514442, 33961781]; EIF4EBP1 (IntAct/BioGRID) [PMID 16189514]; ESR1 (BioGRID) [PMID 31527615]; EWSR1 (BioGRID) [PMID 24999758]; FHIP2A (IntAct) [PMID 34882091]; FKBP9 (IntAct/BioGRID) [PMID 28514442, 33961781]; FOXA1 (BioGRID) [PMID 30572598]; HNRNPH1 (BioGRID) [PMID 26760575]; IL36A (IntAct/BioGRID) [PMID 26186194, 28514442, 33961781]; KCTD12 (BioGRID) [PMID 33961781]; MOV10 (BioGRID) [PMID 22658674]; NXF1 (BioGRID) [PMID 22658674]; PPIE (IntAct/BioGRID) [PMID 26186194, 28514442, 33961781]; PPP1CA (BioGRID) [PMID 29669786]; PRNP (BioGRID) [PMID 36543142]; RFC2 (HPRD) [PMID 12930902]; RFC3 (BioGRID/HPRD) [PMID 12766176, 12930902]; RFC4 (IntAct/BioGRID/HPRD) [PMID 12930902, 28514442, 33961781]; RFC5 (IntAct/BioGRID/HPRD) [PMID 12930902, 28514442, 33961781]; RIGI (BioGRID) [PMID 32513696]; TRIM25 (BioGRID) [PMID 29117863]; UBA1 (BioGRID) [PMID 26496610].
CHTF8 interacts with WBP4 (IntAct/BioGRID) [PMID 16055720]; ZUP1 (BioGRID) [PMID 29576527].
CHTF8 is in a complex with CHTF18 (CORUM) [PMID 12766176, 12930902, 17545166]; DSCC1 (CORUM) [PMID 12766176, 12930902, 17545166]; POLH (CORUM) [PMID 17545166]; RFC2 (CORUM) [PMID 12930902, 17545166]; RFC3 (CORUM) [PMID 12766176, 12930902, 17545166]; RFC4 (CORUM) [PMID 12930902, 17545166]; RFC5 (CORUM) [PMID 12930902, 17545166].